rectal benign neoplasm
Homo sapiens, Rat Genome Database disease ontology annotations

An intestinal benign neoplasm located in the rectum.

Identifier: DOID:1984
Synonyms: neoplasm of rectum; rectal neoplasm; rectal neoplasms; rectal tumor; rectal tumors; rectum neoplasm
Parent terms: is a intestinal benign neoplasm; is a Colorectal Neoplasms
Child terms with annotated genes: anus benign neoplasm (1)
Evidence codes: EXP inferred from experiment; IAGP association of genotype and phenotype; IEP expression pattern

Genes annotated directly (17):
- APC (APC regulator of Wnt signaling pathway): EXP from CTD PMID:11766074
- ATM (ATM serine/threonine kinase): IAGP from ClinVar PMID:11606401
- CDKN1B (cyclin dependent kinase inhibitor 1B): EXP from CTD PMID:15525823
- EGFR (epidermal growth factor receptor): EXP from CTD PMID:16839708
- EP300 (EP300 lysine acetyltransferase): IAGP from ClinVar PMID:15706485
- FOS (Fos proto-oncogene, AP-1 transcription factor subunit): IEP PMID:21975339
- MAPK8 (mitogen-activated protein kinase 8): IAGP PMID:22199996; IAGP PMID:23027623
- MCC (MCC regulator of Wnt signaling pathway): EXP from CTD PMID:8071957
- MTHFR (methylenetetrahydrofolate reductase): severity, IAGP PMID:21865946
- MUC2 (mucin 2, oligomeric mucus/gel-forming): EXP from CTD PMID:12468628
- NRAS (NRAS proto-oncogene, GTPase): EXP from CTD PMID:3102434
- PIK3CA (phosphatidylinositol-4,5-bisphosphate 3-kinase catalytic subunit alpha): susceptibility, IAGP PMID:20622004
- PIK3CB (phosphatidylinositol-4,5-bisphosphate 3-kinase catalytic subunit beta): disease progression, IEP PMID:25473181
- PMEPA1 (prostate transmembrane protein, androgen induced 1): IEP PMID:11568975
- POLE (DNA polymerase epsilon, catalytic subunit): IAGP from ClinVar PMID:25741868
- TYMS (thymidylate synthetase): EXP from CTD PMID:16931962
- WRAP53 (WD repeat containing antisense to TP53): treatment, IEP PMID:22805008

Further genes annotated to more specific terms (1):
IFNB1
